Transcription factor: PITX1 (paired like homeodomain 1)
Species: Homo sapiens
Database: ChEA3 tissue library, endocrine glands
Content: genes co-expressed with the factor in samples of this tissue

Co-expressed genes (300):
AXL, FANCD2, MTHFD2P1, NKX3-1, NTNG1, RP11-354K4.1, FAM124A, IQGAP3, RPS3AP46, CDIN1, NMD3, PPP3CA, NASP, GBP1P1, RHOXF2B, LRAT, CEP20, KCNJ3, BROX, CARMIL1, BRIP1, HSD17B1, ECT2, TFAP2C, PCDHB1,
PLPP2, CCNI2, ZNF623, SKA1, NEUROD2, BICC1, ME2, HS3ST1, GPATCH11, KCNJ6, TYMS, SEZ6, NABP1, SIX3, HEPACAM, LRTM1, MARCKSL1P2, PPM1N, AURKA, PRR11, C16orf54, XPNPEP3, PDGFA, SLC25A48, RPGRIP1,
SPATA4, LCMT2, PLAG1, MELK, RP11-325O24.5, SCYL3, AURKB, GPM6A, CCDC170, CRB1, UBE2N, USP8, SLITRK5, SLC22A11, SHOX, MSR1, GFOD1, PRRT2, MIXL1, CYP27C1, AC006509.7, NIBAN1, KIF18B, BUB1, DPP6,
MS4A2, LRRC69, SCLY, RP4-569D19.5, RP3-499B10.3, ZNF688, NCALD, ZNF302, NEDD4L, PDLIM2, BTN3A2, LPAR4, ARID3A, TMEM266, SLC35F1, TFAP2A, RBFOX3, TBR1, KLLN, POLA2, HS3ST3B1, HNRNPA1P3, B3GALT1, DHFR, TIMELESS,
NKX2-5, GMFB, MTHFD1, CTB-60B18.17, SOX11, WWTR1, TNFSF13B, ZNF333, NPM1P40, UGT2B7, CNTLN, CTD-2521M24.4, UBE2D4, MEMO1, ELFN2, NEK2, WNT7B, RPS6KA6, MYADML, ZNF843, RHOXF2, CTB-60B18.15, MRPS23, AC006026.9, POLR1G,
ZIC2, FCF1, GPR85, RP11-113I24.1, CDCA7, MED19, BMPR1B, ZC3H8, CLDN11, SGO2, LY6K, DAND5, PCDHGA10, SKA3, INPP5F, KRT81, NCAPH, BPIFB1, TFAP4, PCDHGA6, CLPX, MGAT5B, DHX33, IRAK1, BUB3,
TMPO, PAQR8, KAT7, BCO1, GART, RP11-154D6.2, TPX2, SEMA6B, ZNF280B, SLC17A3, RP11-44M6.3, NYX, SLC68A1, GBX2, OR1F2P, IGF2BP3, RAB12, SLC60A2P1, APOOL, ATP1A4, SCUBE1, NEUROD1, NDUFV3, AMER2, PTGR3,
METTL2A, RNF152, HNF1B, WDR31, MYBL2, BTBD16, CACNA1A, NCEH1, FOXM1, RPP14, PAX2, RP5-903E17.2, RPL21P18, ZNF26, ZWILCH, CBX2, DGKB, ARRB1, MTFMT, CNN2P1, GTPBP8, SFXN5, MCM4, TEDC2, CARD10,
RUMY2, RP11-79C23.1, CD82, RP11-381E24.1, TP53AIP1, RASGEF1B, PAX6, FGF23, TNNT2, FOSL1, FZD7, H2BC26, RP11-356M20.1, SLITRK2, DAW1, MPLKIP, ERCC4, RP11-93O17.2, RDH13, ARL4C, SCIN, ACTL8, XPO6P1, DNMT3A, ZNG1E,
PARPBP, RP11-628J14.1, GALNT14, PLEKHA3, ZWINT, RAD54L2, AC000367.1, AC125634.1, THAP6, MIX23, P2RX5-TAX1BP3, ST18, CRIPT, MYH16, TAS2R2, PRRG3, B4GALNT1, NOVA1, DCD, KIF18A, PINLYP, LETM2, DIS3L, NOP2, LRRN4,
CREG2, SENP2, MYO10, RP4-775C13.1, ARID5B, RP11-564D11.3, LMOD3, KARS1, LHX9, PDZD7, SYT14, RAD54B, TLL2, GRIN2B, AC013444.1, G2E3, WNT10B, ELMOD1, HMGN1P14, AP006285.1, AP006285.2, SLC35B4, HOATZ, UBASH3B, PLEKHS1,
MARCHF6, B3GNT7, DAAM1, ADRA1A, ZNF268, CDCA5, KIF11, PRXL2C, CLMP, BTBD9, MAFF, RHEBL1, PKD1L2, MARVELD2, ZNF876P, NUP43, SLC7A5, PARP1P1, RFWD3, GCNT3, TIMM50, KIF4A, ST8SIA1, KRT32, MKI67
